# NAD+ nucleosidase activity

Organism: Caenorhabditis elegans
Source: Gene Ontology annotations
Aspect: molecular function
Evidence codes: IBA biological aspect of ancestor; IDA direct assay; IEA electronic annotation

Catalysis of the reaction: NAD+ + H2O = ADP-D-ribose + nicotinamide + H+.

Genes annotated directly (1):
- tir-1 (ADP-ribosyl cyclase/cyclic ADP-ribose hydrolase;NAD(+) hydrolase tir-1;Sterile alpha and TIR motif-containing protein 1): enables, IDA PMID:31439792; IDA PMID:34184985; IEA; IBA

Identifier: GO:0003953
Synonyms: beta-NAD(+) glycohydrolase activity; diphosphopyridine nucleosidase activity; DPNase activity; NAD glycohydrolase activity; NAD nucleosidase activity; NAD(+) glycohydrolase activity
Parent terms: is a hydrolase activity, hydrolyzing N-glycosyl compounds
